TG(18:3(9Z,12Z,15Z)/15:0/o-18:0)
Homo sapiens, Harmonizome dataset HMDB Metabolites of Enzymes

Link: http://www.hmdb.ca/metabolites/HMDB55161
Set type: metabolite
Association: protein-metabolite associations by manual literature curation
Measurement: association by literature curation

Genes (34):
APOA1 APOA4 APOA5 APOB APOC3 APOE CD36 CEL CES1 CETP CPT1A CPT1B CPT2 DGAT1 DGAT2 LIPA LIPC LIPE LIPF LIPG LPL MGLL MOGAT1 MOGAT2 MOGAT3
MTTP P4HB PLB1 PNLIP PNLIPRP1 PNLIPRP2 PNPLA3 PNPLA4 SLC27A1
